# NANOG (Nanog homeobox)

Organism: Homo sapiens
Source: TFLink, small-scale evidence

Targets (24):
- AFP (alpha fetoprotein): chromatin immunoprecipitation assay, inferred by curator [GTRD, TRRUST]; PMID 15983365, 29087512, 27924024
- CCND1 (cyclin D1): chromatin immunoprecipitation assay, inferred by curator [GTRD, ReMap, TRRUST]; PMID 27924024, 29087512, 29126285, 22381696
- CDC25A (cell division cycle 25A): chromatin immunoprecipitation assay, inferred by curator [GTRD, HTRI, ReMap, TRRUST]; PMID 17761754, 29126285, 27924024, 19139263, 29087512, 22900683
- CDK6 (cyclin dependent kinase 6): chromatin immunoprecipitation assay, inferred by curator [GTRD, HTRI, ReMap, TRRUST]; PMID 17761754, 29126285, 27924024, 19139263, 29087512, 22900683
- CDX2 (caudal type homeobox 2): chromatin immunoprecipitation assay, inferred by curator [GTRD, ReMap, TRRUST]; PMID 15983365, 29087512, 29126285, 27924024
- CGA (glycoprotein hormones, alpha polypeptide): inferred by curator [TRRUST]; PMID 15983365, 29087512
- CGB3;CGB5;CGB8: inferred by curator [TRRUST]; PMID 15983365, 29087512
- DKK1 (dickkopf Wnt signaling pathway inhibitor 1): chromatin immunoprecipitation assay, inferred by curator [GTRD, ReMap, TRRUST]; PMID 19148141, 29087512, 29126285, 27924024
- FGF4 (fibroblast growth factor 4): chromatin immunoprecipitation assay, inferred by curator [ReMap, TRRUST]; PMID 22378194, 29087512, 29126285
- GATA2 (GATA binding protein 2): chromatin immunoprecipitation assay, inferred by curator [GTRD, TRRUST]; PMID 15983365, 29087512, 27924024
- GATA4 (GATA binding protein 4): chromatin immunoprecipitation assay, inferred by curator [GTRD, ReMap, TRRUST]; PMID 15983365, 29087512, 29126285, 27924024
- GATA6 (GATA binding protein 6): chromatin immunoprecipitation assay, inferred by curator [GTRD, ReMap, TRRUST]; PMID 15983365, 29087512, 29126285, 27924024
- GDF3 (growth differentiation factor 3): chromatin immunoprecipitation assay, inferred by curator [GTRD, ReMap, TRRUST]; PMID 22963770, 29087512, 29126285, 27924024
- KDR (kinase insert domain receptor): chromatin immunoprecipitation assay, inferred by curator [GTRD, ReMap, TFactS_via_DoRothea, TRRUST]; PMID 29126285, 22761861, 21119109, 27924024, 29087512
- KLF2 (KLF transcription factor 2): chromatin immunoprecipitation assay, inferred by curator [ReMap, TRRUST]; PMID 22378194, 29087512, 29126285
- L1TD1 (LINE1 type transposase domain containing 1): chromatin immunoprecipitation assay, inferred by curator [GTRD, ReMap, TFactS_via_DoRothea, TRRUST]; PMID 22162396, 29126285, 22761861, 27924024, 29087512, 21559406
- LAMB1 (laminin subunit beta 1): chromatin immunoprecipitation assay, inferred by curator [GTRD, ReMap, TRRUST]; PMID 15983365, 29087512, 29126285, 27924024
- LXN (latexin): chromatin immunoprecipitation assay, inferred by curator [GTRD, ReMap, TRRUST]; PMID 29087512, 29126285, 27924024, 23364479
- MTF2 (metal response element binding transcription factor 2): chromatin immunoprecipitation assay, inferred by curator [GTRD, ReMap, TRRUST]; PMID 22378194, 29087512, 29126285, 27924024
- NODAL (nodal growth differentiation factor): chromatin immunoprecipitation assay, inferred by curator [GTRD, TRRUST]; PMID 27924024, 29087512, 23474366
- POU5F1 (POU class 5 homeobox 1): inferred by curator [KEGG_via_DoRothEA, TRRUST]; PMID 27899662, 22378194, 17068183, 15860457, 29087512
- SEMA6A (semaphorin 6A): chromatin immunoprecipitation assay, inferred by curator [GTRD, ReMap, TRRUST]; PMID 29087512, 29126285, 27924024, 17671748
- SOX1 (SRY-box transcription factor 1): chromatin immunoprecipitation assay, inferred by curator [GTRD, ReMap, TRRUST]; PMID 22378194, 29087512, 29126285, 27924024
- YES1 (YES proto-oncogene 1, Src family tyrosine kinase): chromatin immunoprecipitation assay, inferred by curator [GTRD, ReMap, TRRUST]; PMID 22378194, 29087512, 29126285, 27924024
